# enzyme binding

Organism: Homo sapiens
Source: Gene Ontology annotations
Aspect: molecular function
Further genes annotated only to more specific terms: 1714
Evidence codes: IBA biological aspect of ancestor; IDA direct assay; IEA electronic annotation; IPI physical interaction; ISS sequence or structural similarity; NAS non-traceable author statement; TAS traceable author statement

Binding to an enzyme, a protein with catalytic activity.

Genes annotated directly (330):
- RAF1: enables, IPI with PDE8A PMID:23509299
- NEDD4: enables, IPI with ABCB1 (occurs in brain blood vessel; occurs in capillary; occurs in membrane) PMID:26006083
- ANK2: enables, IPI with HIF1AN PMID:21177872
- NOXO1: enables, IPI with NOX1 PMID:16636067
- EIF4E: enables, IDA PMID:23814182
- BRCA1: enables, IPI with TOP2A PMID:15965487
- H2AC11: enables, IPI with USP3 PMID:17980597
- BIRC7 (baculoviral IAP repeat containing 7): enables, NAS PMID:11801603
- TSPAN5: enables, IPI with ADAM10 PMID:23091066; IEA
- BLZF1: enables, IPI with TNKS PMID:21478859; IPI with TNKS2 PMID:21478859
- TBP: enables, IPI with AGO2 PMID:25336585; IPI with AGO1 PMID:25336585
- MLEC: enables, IPI with RPN1 (occurs in embryonic cell (metazoa)) PMID:22988243
- MID1: enables, IPI with MID2 PMID:11806752; IEA
- VOPP1: enables, IPI with WWOX PMID:30285739
- PARP9: enables, IPI with PARP14 (part of type II interferon-mediated signaling pathway) PMID:27796300
- MID2: enables, IPI with MID1 PMID:11806752; IEA
- PSENEN: enables, IPI with PSEN1 PMID:12522139
- ATF6: enables, IPI with UniProtKB:O54862 PMID:11163209
- HACD4 (3-hydroxyacyl-CoA dehydratase 4): enables, IDA PMID:18554506
- UGT1A4: enables, IPI with UGT1A1 PMID:17179145; IPI with UGT1A9 PMID:20610558; IPI with UGT1A6 PMID:20610558; IPI with UGT1A1 PMID:20610558; 6 more
- ATP5IF1: enables, IPI with ATP5F1B PMID:21106936; IPI with ATP5F1A PMID:21106936
- NLRP1: enables, IPI with CASP2 PMID:11076957
- PRMT8: enables, IDA PMID:16051612
- STAT1: enables, IPI with PARP9 PMID:26479788; IPI with PARP9, DTX3L PMID:26479788
- NPC2: enables, IPI with DHDDS PMID:15110773
- SERPINB4: enables, IPI with SIRT1 PMID:23382074
- MDM4: enables, IPI with USP2 PMID:19838211
- NCOA6: enables, IPI with PRMT2 PMID:12039952
- HSPA1B: enables, IPI with METTL21A PMID:23921388
- SELENOS: enables, IPI with VCP PMID:15215856
- PRTN3: enables, IPI with PLSCR1 PMID:17712045
- NOD2: enables, IPI with NDUFA13 PMID:15753091
- PPARG: enables, IPI with PRMT2 PMID:12039952
- CYP2A6: enables, IPI with CYB5A PMID:15680923; IPI with UniProtKB:P00388 PMID:15680923
- HSPA2 (heat shock protein family A (Hsp70) member 2): enables, IPI with METTL21A PMID:23921388; IEA
- ACIN1: enables, NAS PMID:10490026
- KDM1A: enables, IPI with KDM4C PMID:17277772; IEA
- CCND1: enables, IPI with USP2 PMID:19412162
- PREX1: enables, TAS PMID:12123595
- DAXX: enables, IPI with USP7 PMID:16845383
- ESR1: enables, IPI with PRMT2 PMID:12039952; IPI with PADI2 PMID:22853951
- CASC3: enables, IPI with TNKS PMID:21478859; IPI with TNKS2 PMID:21478859
- HNRNPUL1: enables, IPI with PRMT2 PMID:11513728
- GOLPH3: enables, IPI with GCNT1 PMID:23027862
- PHLDB3: enables, IPI with SIRT1 PMID:23382074
- SQSTM1: enables, IPI with USP15 PMID:27368102
- DUOXA1: enables, IPI with DUOX2 PMID:19339556; IPI with DUOX1 PMID:19339556
- LAMP2: enables, IPI with ABCB9 PMID:22641697
- SIRT1: enables, IPI with PARP1 PMID:23382074; IPI with PICALM PMID:23382074; IPI with PUS7 PMID:23382074; IEA
- VAPB: enables, IPI with GAPDH PMID:17540579
- MSH6: enables, IPI with MCM9 PMID:26300262
- HLCS: enables, IPI with PCCA PMID:19157941
- GMPPA: enables, IPI with GMPPB PMID:33986552
- OGG1: enables, IPI with TET1 PMID:27251462
- FNIP1: enables, IPI with OGT PMID:30699359; IPI with PPP5C PMID:30699359; IPI with CSNK2A1 PMID:30699359
- TERF2: enables, IPI with DCLRE1B PMID:20479256
- DNMT3L: enables, IPI with HDAC1 PMID:12202768
- MACROH2A1: enables, IPI with TNKS PMID:26373281
- RAD9A: enables, IPI with CAD PMID:15326225
- PDGFRB: enables, IPI with ERN1 PMID:26315405
- APBA3: enables, IPI with HIF1AN PMID:19726677
- LDB1: enables, IPI with SIRT1 PMID:23382074; IEA
- NDUFAF7: enables, IPI with NDUFS2 PMID:20406883
- HYAL2: enables, IPI with WWOX PMID:19366691; IEA
- EGLN1: enables, ISS
- ATG3: enables, IPI with ATG7 PMID:11825910
- IQCB1: enables, IPI with SIRT1 PMID:23382074
- HDAC3: enables, IPI with HIF1AN PMID:11641274
- HSPA5: enables, IPI with METTL21A PMID:23921388; IEA
- PMS1 (PMS1 homolog 1, mismatch repair system component): enables, IPI with MCM9 PMID:26300262
- WWOX: enables, IPI with HYAL2 PMID:19366691; IEA
- AXIN2: enables, IPI with TNKS PMID:19759537; IPI with TNKS2 PMID:19759537; IPI with USP34 PMID:21383061; IPI with TNKS PMID:21478859; 1 more
- PDE4D: enables, ISS PMID:22975349
- U2AF2 (U2 small nuclear RNA auxiliary factor 2): enables, IPI with JMJD6 PMID:19574390
- PLSCR1: enables, IPI with BACE1 PMID:12586838; IPI with TOP2A PMID:17567603; IPI with TOP2B PMID:17567603; IPI with PRTN3 PMID:17712045
- TRAF2: enables, IPI with GSTP1 PMID:16636664; IEA
- RXRA: enables, IPI with PRMT2 PMID:12039952
- TSPAN15: enables, IPI with ADAM10 PMID:23091066; IEA
- PKP3: enables, IPI with G3BP1 PMID:25225333; IPI with UPF1 PMID:25225333
- TARBP2: enables, IPI with DICER1 PMID:25557550
- USF1: enables, IPI with PARP1 PMID:19303849
- KMT2E: enables, IPI with OGT PMID:23629655; IPI with OGT, USP7 PMID:26678539
- PARP1: enables, IPI with SIRT1 PMID:23382074; IEA
- TFEB: enables, IPI with MTOR PMID:22576015; IPI with MTOR PMID:22692423
- BACE1: enables, IPI with PLSCR1 PMID:12586838
- GSTM2: enables, IPI with GSTM2 PMID:8373352; IEA
- ZFHX3: enables, IPI with PIAS3 PMID:14715251
- PARP4: enables, IDA PMID:15169895
- XRCC1: enables, IPI with LIG3 (part of double-strand break repair; part of base-excision repair) PMID:19589734; IPI with LIG3 PMID:8532526
- CUTA (cutA divalent cation tolerance homolog): enables, IPI with ACHE PMID:10800960
- PAWR (pro-apoptotic WT1 regulator): enables, IDA PMID:15671026
- DDC: enables, IPI with TH PMID:19703902
- BIRC5: enables, IPI with USP9X PMID:16322459
- IL6R: enables, IPI with ERAP1 PMID:12748171
- XRCC4: enables, IPI with LIG4 (part of double-strand break repair; part of base-excision repair) PMID:19589734
- FYN: enables, IPI with UniProtKB:Q9JHI8 (occurs in cardiac muscle cell; occurs in perinuclear region of cytoplasm; occurs in cardiac muscle cell; occurs in mitochondrion; occurs in cardiac muscle cell) PMID:27525436; IEA
- MLH1: enables, IPI with MCM9 PMID:26300262; IPI with MCM8 PMID:26300262
- FOXO4: enables, IPI with SIRT2 PMID:15126506; IPI with USP7 PMID:16964248
- PDCD2: enables, IPI with SIRT1 PMID:23382074
- SCNM1: enables, IPI with SIRT1 PMID:23382074
- SNW1: enables, IPI with PPIL1 PMID:20007319
- ABCD1: enables, IPI with SLC27A2 PMID:16781659
- FNTB: enables, IPI with HDAC6 (part of regulation of microtubule-based movement) PMID:19228685
- MCM8: enables, IPI with MCM9 PMID:23401855; IPI with MCM9 PMID:26215093; IPI with MCM9 PMID:26300262
- STC2: enables, IDA (has input HMOX1) PMID:22503972
- DVL1: enables, IPI with RYK PMID:15454084; IPI with UniProtKB:P97346 PMID:19643732
- SNRPD3: enables, IPI with PRMT5 PMID:17709427; IPI with PRMT7 PMID:17709427
- GBP1: enables, IPI with ENO1 PMID:24337748; IPI with EPRS1 PMID:24337748; IPI with IARS1 PMID:24337748
- LGALS9: enables, IPI with P4HB, PDIA3, PDIA6 (occurs in T cell; occurs in T-helper 2 cell) PMID:21670307
- HSPD1 (heat shock protein family D (Hsp60) member 1): enables, IPI with UniProtKB:Q6Q3H8 PMID:20507888; IPI with UniProtKB:Q6Q3I0 PMID:20507888; IPI with UniProtKB:Q6Q3I1 PMID:20507888; IPI with UniProtKB:Q6Q3I2 PMID:20507888
- TSPAN33: enables, IPI with ADAM10 PMID:23091066; IEA
- JUN: enables, IPI with SIRT1 PMID:23382074
- FNTA: enables, IPI with HDAC6 (part of regulation of microtubule-based movement) PMID:19228685
- ARRB2: enables, IPI with SIRT1 PMID:23382074; IEA
- KDM4C: enables, IPI with KDM1A PMID:17277772; IEA
- TAL1: enables, IPI with KDM1A PMID:19497860
- SNX12: enables, IPI with BACE1 PMID:22709416
- TGFB1: enables, IPI with UniProtKB:O35632 PMID:19366691
- N4BP2L2: enables, IPI with ELANE PMID:19506020
- PLG: enables, IPI with ENO1 PMID:12666133; IPI with UniProtKB:Q7YZX3 PMID:12818429; IPI with UniProtKB:P30575 PMID:12867553; IPI with UniProtKB:Q7DDK4 PMID:17307854; 25 more
- STUB1: enables, IPI with DPM1 PMID:16280320
- LUC7L2: enables, IPI with JMJD6 PMID:19574390
- MAP2K7: enables, IPI with ACE PMID:14615289
- DTX3L: enables, IPI with PARP9 PMID:28525742
- CBX3: enables, IPI with KMT5C PMID:19486527
- GSTM1: enables, IPI with GSTM1 PMID:8373352; IEA
- SCARB2: enables, IPI with UniProtKB:P17439 PMID:18022370; IPI with GBA1 PMID:25202012; IEA
- MCM9: enables, IPI with MCM8 PMID:23401855; IPI with MCM8 PMID:26300262
- NR5A1: enables, IPI with DGKQ PMID:17664281; IPI with DGKZ PMID:17664281
- DIS3L: enables, IPI with EXOSC4 PMID:20531386; IEA
- POLB: enables, IPI with PRMT6 PMID:16600869; IPI with HUWE1 PMID:19713937; IPI with USP47 PMID:21362556
- PRKCD (protein kinase C delta): enables, IPI with TOP2B PMID:16611985; IPI with UGT1A10 (part of xenobiotic catabolic process; part of toxin catabolic process) PMID:18556656
- SUMO1: enables, IPI with TDG PMID:15959518
- BRD4: enables, IPI with JMJD6 PMID:21555454; IPI with NSD3 PMID:21555454
- CYB5A: enables, IPI with CYP1A2 PMID:15680923; IPI with CYP2E1 PMID:15680923; IPI with CYP3A4 PMID:15680923; IPI with CYP2A6 PMID:15680923
- PCBP2: enables, IPI with IFIH1 PMID:19881509
- MAT2B: enables, IPI with MAT2A PMID:10644686
- PTGS2: enables, IPI with UniProtKB:P29477 PMID:16373578
- DCPH1: enables, IPI with DCPH1 PMID:25732820
- TH: enables, IPI with DDC PMID:19703902
- SUDS3: enables, IPI with USP17L2 PMID:21239494
- PGR: enables, IPI with PRMT2 PMID:12039952
- RANBP9: enables, IPI with CBS PMID:17087506
- TULP3: enables, IPI with SIRT1 PMID:23382074
- BCHE (butyrylcholinesterase): enables, NAS PMID:11569538
- TAF10: enables, IPI with SETD7 PMID:16415881
- CNTNAP2 (contactin associated protein 2): enables, IPI with CPE PMID:19166515
- SCN5A: enables, IPI with GPD1L PMID:19666841
- RBM47: enables, IPI with APOBEC1 PMID:24916387
- YWHAH: enables, IPI with PDE3B PMID:17255105
- STBD1 (starch binding domain 1): enables, IPI with AGL PMID:24837458; IPI with GBE1 PMID:24837458
- TSPAN17: enables, IPI with ADAM10 PMID:23091066
- CYP1A2: enables, IPI with CYB5A PMID:15680923; IPI with UniProtKB:P00388 PMID:15680923
- SARS1: enables, IPI with METTL6 PMID:28655767
- CFTR: enables, IPI with USP10 PMID:19398555
- PARP14: enables, IPI with PARP9 (part of type II interferon-mediated signaling pathway) PMID:27796300
- DNM2: enables, NAS PMID:11583995
- CTNNBL1: enables, IPI with AICDA PMID:18722174
- SLC27A2: enables, IPI with ABCD1 PMID:16781659
- DHCR24: enables, IPI with MDM2 PMID:15577914
- HOXA9: enables, IPI with PRMT5 PMID:22269951
- PPP3CB: enables, IDA PMID:11005320
- H2BC9: enables, IPI with PARP9 PMID:26479788
- PRKCE: enables, IPI with DGKQ PMID:15632189; IPI with UGT1A7 (part of xenobiotic catabolic process; part of toxin catabolic process) PMID:18556656; IEA
- CREB1: enables, IPI with SIRT1 PMID:23382074
- PHB1: enables, IPI with METTL21A PMID:23921388
- RYR2: enables, IPI with PDE4D (occurs in heart) PMID:16213210; IEA
- PEX5 (peroxisomal biogenesis factor 5): enables, IPI with AMACR PMID:11060344; IPI with PECR PMID:11669066
- DFFB: enables, IPI with TOP2A PMID:10959840
- PLAUR: enables, IPI with ELANE PMID:14688365; IPI with UniProtKB:P0C0G7 PMID:15922359
- UGT1A8: enables, IPI with UGT1A1 PMID:17179145; IPI with UGT1A9 PMID:20610558; IPI with UGT1A6 PMID:20610558; IPI with UGT1A1 PMID:20610558; 7 more
- ADORA2A: enables, IPI with USP4 PMID:16339847
- VSIR: enables, IPI with MMP14 PMID:20666777
- PDE4DIP: enables, ISS PMID:11134006
- WDR70: enables, IPI with SIRT1 PMID:23382074
- H2AX: enables, IPI with EYA3 PMID:19234442
- CCAR2: enables, IPI with SIRT1 PMID:18235501; IPI with SUV39H1 PMID:19218236; IPI with SIRT1 PMID:23382074
- PEBP1 (phosphatidylethanolamine binding protein 1): enables, IPI with ALOX15 PMID:21831839
- CAD: enables, IPI with RAD9A PMID:15326225
- LONP2: enables, IPI with ACAA1 PMID:18281296
- SLPI: enables, IPI with PLSCR1 PMID:19333378
- ERN1: enables, IPI with PARP16 PMID:23103912
- ZNF346: enables, IPI with SIRT1 PMID:23382074
- MST1R: enables, IPI with HYAL2 PMID:12676986
- RPA2: enables, IPI with SMARCAL1 PMID:19793862; IPI with SMARCAL1 PMID:19793863
- UGT1A5: enables, IBA
- HSPA6: enables, IPI with METTL21A PMID:23921388; IEA
- HDAC1: enables, IPI with TOP2A PMID:11062478; IPI with TOP2B PMID:11062478; IPI with TOP2A PMID:11136718; IPI with TOP2B PMID:11136718; 1 more
- CBS: enables, IPI with CBX4 PMID:17087506; IPI with PIAS1 PMID:17087506; IPI with PIAS3 PMID:17087506
- PARK7: enables, IPI with TH PMID:19703902; IPI with DDC PMID:19703902; IPI with NDUFS3 PMID:19822128; IPI with MT-ND1 (occurs in brain) PMID:19822128; 1 more
- TP53: enables, IPI with KDM1A PMID:17805299
- NKX2-1: enables, IPI with SIRT1 PMID:23382074
- BLNK: enables, IPI with PLCG1 PMID:9697839
- UGT1A10: enables, IPI with UGT1A1 PMID:17179145; IPI with UGT1A9 PMID:20610558; IPI with UGT1A6 PMID:20610558; IPI with UGT1A1 PMID:20610558; 7 more
- RPS2: enables, IPI with PRMT3 PMID:18573314
- ZNHIT6: enables, IPI with SIRT1 PMID:23382074
- NFKBIA: enables, IPI with PRMT2 PMID:16648481
- AKT1: enables, ISS
- TSPYL1: enables, IPI with SIRT1 PMID:23382074
- GOLGA7B (golgin A7 family member B): enables, IPI with ZDHHC5 PMID:31402609
- APOA1: enables, IPI with LCAT PMID:1587806
- UGT1A1: enables, IPI with UGT1A9, UGT1A6, UGT1A4, UGT1A3 PMID:17179145; IPI with UGT1A9 PMID:20610558; IPI with UGT1A6 PMID:20610558; IPI with UGT1A4 PMID:20610558; 5 more
- UBE2L3: enables, TAS PMID:8563171
- UGT1A9: enables, IPI with UGT1A1 PMID:17179145; IPI with UGT1A9 PMID:20610558; IPI with UGT1A6 PMID:20610558; IPI with UGT1A1 PMID:20610558; 6 more
- THRB: enables, IPI with PRMT2 PMID:12039952
- NOTCH1: enables, ISS; IEA
- HDAC2: enables, IPI with TOP2A PMID:11062478; IPI with HIF1AN PMID:11641274
- APP: enables, IPI with ADAM19 PMID:17112471; IPI with FKBP1A PMID:24499793
- HSPA8: enables, IPI with METTL21A PMID:23921388
- APOA5: enables, IDA PMID:15178420
- PIAS1: enables, IPI with CBS PMID:17087506
- ZFP36 (ZFP36 zinc finger CCCH-type): enables, IPI with CNOT1 PMID:25038453; IPI with CNOT7 PMID:25038453
- YWHAE: enables, IPI with TOP2A PMID:10788521
- SNCA: enables, IPI with UniProtKB:P00435 (has input GPX1) PMID:23507046; IEA
- PEX7: enables, IPI with UniProtKB:P07871 PMID:11931631
- TNKS2: enables, IPI with HIF1AN PMID:21251231
- PLCB1: enables, IPI with DGKQ PMID:12799190
- RAC1: enables, IPI with NOX1 PMID:16636067
- PRMT1: enables, IPI with RPS3 PMID:19460357
- MAPK14: enables, IPI with PRMT1 PMID:23483889
- LAMP1: enables, IPI with ABCB9 PMID:22641697
- RARA: enables, IPI with PRMT2 PMID:12039952; IPI with UniProtKB:O88491 PMID:9628876
- UGT1A3: enables, IPI with UGT1A1 PMID:17179145; IPI with UGT1A9 PMID:20610558; IPI with UGT1A6 PMID:20610558; IPI with UGT1A1 PMID:20610558; 6 more
- METTL6: enables, IPI with SARS1 PMID:28655767
- APOA2: enables, IPI with LCAT PMID:14967812; IPI with LIPC PMID:14967812
- COTL1: enables, IPI with ALOX5 PMID:11297527
- SERPINB12 (serpin family B member 12): enables, NAS PMID:11604408
- ARPC4: enables, IPI with METTL21A PMID:23921388
- FLCN: enables, IPI with LDHA PMID:34381247
- RPS19BP1: enables, IPI with SIRT1 PMID:23382074; IBA
- MARCHF6: enables, IPI with DIO2 PMID:19651899
- CABYR (calcium binding tyrosine phosphorylation regulated): enables, IPI with ENO1 PMID:21274509
- MSN: enables, IPI with UniProtKB:P0C0G7 PMID:15922359
- TUT1: enables, IPI with CSNK1A1 PMID:18305108
- CAT: enables, IPI with EHHADH PMID:16781659
- PUS7: enables, IPI with SIRT1 PMID:23382074
- APOE: enables, IPI with LCAT PMID:15654758
- CBX1 (chromobox 1): enables, IPI with KMT5C PMID:19486527
- CYP2C19: enables, IPI with UniProtKB:P00388 PMID:15680923
- PTEN (phosphatase and tensin homolog): enables, IPI with USP7 PMID:16845383; IEA
- CNOT12: enables, IDA (has input TNKS) PMID:11854288
- AKIRIN2: enables, IPI with SIRT1 PMID:23382074
- AXIN1: enables, IPI with TNKS PMID:19759537; IPI with TNKS2 PMID:19759537; IPI with USP34 PMID:21383061; IPI with TNKS PMID:21478859; 1 more
- DUOXA2: enables, IPI with DUOX2 PMID:19339556; IPI with DUOX1 PMID:19339556
- HDAC10: enables, IPI with HDAC3 PMID:11861901
- YWHAB: enables, IPI with PDE3B PMID:17255105
- SRC: enables, IPI with PTPN23 PMID:21724833
- TMBIM6: enables, IPI with ERN1 PMID:19328063; IEA
- UGT1A6: enables, IPI with UGT1A1 PMID:17179145; IPI with UGT1A9 PMID:20610558; IPI with UGT1A6 PMID:20610558; IPI with UGT1A1 PMID:20610558; 7 more
- TEP1: enables, IPI with PARP4 PMID:15169895
- PYCARD: enables, IPI with LIG3 PMID:24407287
- CD4: enables, IPI with PLSCR1 PMID:19333378
- SPDL1: enables, IPI with SIRT1 PMID:23382074
- HACD1: enables, IDA PMID:18554506
- MAPT: enables, IPI with CASP1 PMID:12888622; IPI with CASP7 PMID:12888622; IPI with CASP6 PMID:12888622; IPI with CASP8 PMID:12888622; 3 more
- ATP2A2: enables, IPI with PDE4D (occurs in heart) PMID:21903937; IEA
- HINFP (histone H4 transcription factor): enables, IPI with HDAC1 PMID:11553631
- SYNE1: enables, IPI with DDX6 PMID:24862572; IPI with DCP1A PMID:24862572; IPI with AGO2 PMID:24862572
- PLSCR4: enables, IPI with SLPI PMID:19333378
- ESR2: enables, IPI with PRMT2 PMID:12039952
- CSF3: enables, IPI with ELANE PMID:12393522
- PHF6 (PHD finger protein 6): enables, IPI with SNRNP200 PMID:22720776
- CPSF1: enables, IPI with PAPOLA PMID:7590244
- WDR76: enables, IPI with PARP1 PMID:27248496; IPI with XRCC5 PMID:27248496
- UBE4B: enables, ISS; IEA
- ANK1: enables, TAS PMID:11427698; IPI with HIF1AN PMID:21177872
- PCNA: enables, IPI with UniProtKB:Q0VGM9 PMID:24115439; IEA
- EHHADH: enables, IPI with CAT PMID:16781659; IEA
- PRKRA: enables, IPI with DICER1 PMID:23661684
- RFC5: enables, NAS PMID:8999859; IEA
- UBE2I: enables, IPI with CBS PMID:17087506
- SORT1: enables, IPI with LPL PMID:10085125
- NOP14: enables, IPI with SIRT1 PMID:23382074
- EIF2AK3: enables, IPI with PARP16 PMID:23103912
- GSTM4: enables, IPI with GSTM4 PMID:8373352; IEA
- ABL1: enables, IPI with GPX1 PMID:12893824
- CTNNB1: enables, IPI with PIN1 PMID:11533658; IPI with HDAC6 PMID:18356165; IEA
- HDAC6: enables, IPI with FNTA (part of regulation of microtubule-based movement) PMID:19228685; IPI with FNTB (part of regulation of microtubule-based movement) PMID:19228685; ISS PMID:11861901
- MAPK8: enables, IPI with ACE PMID:14615289
- CD40: enables, IPI with ELANE PMID:12223522
- ABL2: enables, IPI with GPX1 PMID:12893824
- TTN: enables, IPI with CAPN3 PMID:18310072
- PRKN: enables, IPI with NDUFS2 PMID:19725078
- MAP3K13: enables, IPI with PRDX3 PMID:12492477
- HACD2: enables, IDA PMID:18554506
- PRKCH: enables, IPI with DGKQ PMID:15632189; IEA
- VHL: enables, IPI with HIF1AN PMID:11641274
- YES1: enables, IPI with ACSL3 PMID:20605918
- KRT79: enables, IPI with SIRT1 PMID:23382074
- TMSB4X: enables, IPI with ATP5F1B PMID:21106936; IPI with ATP5F1A PMID:21106936
- HIF1A: enables, IPI with HIF1AN PMID:11641274
- LYN (LYN proto-oncogene, Src family tyrosine kinase): enables, IPI with ACSL3 PMID:20605918; IEA
- PTPN1: enables, IPI with CTH PMID:22169477
- CBX4 (chromobox 4): enables, IPI with CBS PMID:17087506
- EGFR: enables, IPI with PLSCR1 PMID:12009895
- KPNB1: enables, IPI with PARP16 PMID:22701565
- ACSL6: enables, IPI with ACSL6 PMID:20429931
- PRKCA: enables, IPI with UGT1A10 (part of xenobiotic catabolic process; part of toxin catabolic process) PMID:18556656; IEA
- TF: enables, IPI with HEPH PMID:37277838
- NOXA1: enables, IPI with NOX1 PMID:16636067
- DYM: enables, IPI with PPIB PMID:21280149
- JUND: enables, IPI with SIRT1 PMID:23382074
- RACK1: enables, IPI with PDE4D (part of positive regulation of adenylate cyclase-activating G protein-coupled receptor signaling pathway) PMID:20819076
- CYP3A4: enables, IPI with CYB5A PMID:15680923
- RPS3: enables, IPI with OGG1 PMID:15518571; IPI with APEX1 PMID:15518571; IPI with UNG PMID:18973764; IPI with PRMT1 PMID:19460357
- BTG1: enables, IPI with PRMT1 PMID:8663146
- MDM2: enables, IPI with DHCR24 PMID:15577914; IPI with USP2 PMID:17290220; IPI with USP7 PMID:18566590; IPI with RFWD3 PMID:20173098
- ATF7: enables, IPI with SIRT1 PMID:23382074
- USP22: enables, IPI with SIRT1 PMID:23382074
- PCCA: enables, IPI with HLCS PMID:19157941
- SUPT5H: enables, IPI with POLR2A PMID:10075709
- ITGB3: enables, IPI with P4HB PMID:21670307; IEA
- HACD3: enables, IDA PMID:18554506
- TSPAN14: enables, IPI with ADAM10 PMID:23091066; IEA
- HMGA1: enables, IPI with PRMT6 PMID:16157300
- RAD51: enables, IPI with MCM9 PMID:23401855; IPI with MCM8 PMID:23401855
- A2M (alpha-2-macroglobulin): enables, IPI with LCAT PMID:11435418
- GSTM3: enables, IPI with GSTM3 PMID:8373352
- CAV1: enables, IPI with PTGIS PMID:20122998
- UGT1A7: enables, IPI with UGT1A1 PMID:17179145; IPI with UGT1A9 PMID:20610558; IPI with UGT1A6 PMID:20610558; IPI with UGT1A1 PMID:20610558; 7 more
- HMOX1: enables, ISS PMID:15516695
- CYP2E1: enables, IPI with CYB5A PMID:15680923; IPI with UniProtKB:P00388 PMID:15680923
- PLCE1: enables, IPI with HRAS PMID:11022048
- CASP2: enables, ISS PMID:11076957
- AR: enables, IPI with KDM4C PMID:17277772; IPI with PRMT2 PMID:17587566; IEA
- HDHD2 (haloacid dehalogenase like hydrolase domain containing 2): enables, IPI with DTD2 PMID:22939629
- MSH3: enables, IPI with EXO1 PMID:11427529; IPI with MCM9 PMID:26300262
- PPP3CA: enables, IDA PMID:11005320
- HSPA1A: enables, IPI with METTL21A PMID:23921388
- TSPAN10: enables, IPI with ADAM10 PMID:23091066; IEA

Genes annotated directly: enables, IEA (68):
- PRKCB (protein kinase C beta)
- EGR1 (early growth response 1)
- TRAF4 (TNF receptor associated factor 4)
- PPP1R3B (protein phosphatase 1 regulatory subunit 3B)
- RASA1 (RAS p21 protein activator 1)
- DDX5 (DEAD-box helicase 5)
- SLC4A2 (solute carrier family 4 member 2)
- BIRC8 (baculoviral IAP repeat containing 8)
- RCOR2 (REST corepressor 2)
- LAPTM5 (lysosomal protein transmembrane 5)
- CAV3 (caveolin 3)
- PHKG1 (phosphorylase kinase catalytic subunit gamma 1)
- NOTCH3 (notch receptor 3)
- IGF2R (insulin like growth factor 2 receptor)
- RFC2 (replication factor C subunit 2)
- CYP1A1 (cytochrome P450 family 1 subfamily A member 1)
- TUBA4A (tubulin alpha 4a)
- RFC4 (replication factor C subunit 4)
- TRIB3 (tribbles pseudokinase 3)
- POR (cytochrome p450 oxidoreductase)
- PRKDC (protein kinase, DNA-activated, catalytic subunit)
- ADRB2 (adrenoceptor beta 2)
- PHKG2 (phosphorylase kinase catalytic subunit gamma 2)
- ENO2 (enolase 2)
- ACAT1 (acetyl-CoA acetyltransferase 1)
- CARD18 (caspase recruitment domain family member 18)
- POLD1 (DNA polymerase delta 1, catalytic subunit)
- TRIB1 (tribbles pseudokinase 1)
- MARCHF7 (membrane associated ring-CH-type finger 7)
- SOD1 (superoxide dismutase 1)
- RYR1 (ryanodine receptor 1)
- CRK (CRK proto-oncogene, adaptor protein)
- HAND1 (heart and neural crest derivatives expressed 1)
- RCOR1 (REST corepressor 1)
- RELA (RELA proto-oncogene, NF-kB subunit)
- SIRT3 (sirtuin 3)
- XIAP (X-linked inhibitor of apoptosis)
- APH1A (aph-1A gamma-secretase subunit)
- MCM2 (minichromosome maintenance complex component 2)
- ANKMY2 (ankyrin repeat and MYND domain containing 2)
- RNF41 (ring finger protein 41)
- CARD17P (caspase recruitment domain family member 17, pseudogene)
- NOTCH2 (notch receptor 2)
- MCM10 (minichromosome maintenance 10 replication initiation factor)
- TNFAIP3 (TNF alpha induced protein 3)
- HMGA2 (high mobility group AT-hook 2)
- COPS5 (COP9 signalosome subunit 5)
- MMS19 (MMS19 cytosolic iron-sulfur assembly component)
- CARD16 (caspase recruitment domain family member 16)
- NPM2 (nucleophosmin/nucleoplasmin 2)
- CDH2 (cadherin 2)
- KAT8 (lysine acetyltransferase 8)
- NR2E1 (nuclear receptor subfamily 2 group E member 1)
- DYNLL1 (dynein light chain LC8-type 1)
- TRIM37 (tripartite motif containing 37)
- SMAD3 (SMAD family member 3)
- CAPN2 (calpain 2)
- CASP1 (caspase 1)
- ARRB1 (arrestin beta 1)
- RB1 (RB transcriptional corepressor 1)
- MYOD1 (myogenic differentiation 1)
- RNF151 (ring finger protein 151)
- SOD2 (superoxide dismutase 2)
- P4HB (prolyl 4-hydroxylase subunit beta)
- LAMB1 (laminin subunit beta 1)
- TRAK2 (trafficking kinesin protein 2)
- HSPA9 (heat shock protein family A (Hsp70) member 9)
- TRAF6 (TNF receptor associated factor 6)

Complexes and other annotated entities (1):
- Cyclin B1-CDK1 complex: enables, IPI with MTHFR PMID:24769206

Identifier: GO:0019899
Parent terms: is a protein binding
Child terms with annotated genes: protease binding (137); adenylate cyclase binding (12); DEAD/H-box RNA helicase binding (9); kinase binding (778); phosphatase binding (194); thioesterase binding (10); succinate-semialdehyde dehydrogenase binding (1); acrosin binding (5); histone acetyltransferase binding (26); glutamate-cysteine ligase catalytic subunit binding (1); zymogen binding (1); lipase binding (10); histone deacetylase binding (131); phospholipase binding (23); small protein activating enzyme binding (5); ubiquitin-like protein ligase binding (311); ubiquitin-like protein conjugating enzyme binding (31); DNA topoisomerase binding (4); nitric-oxide synthase binding (11); GTPase binding (323); ATPase binding (88); RNA polymerase binding (83); DNA polymerase binding (24); histone methyltransferase binding (17)
